Ambroxol hydrochloride
Homo sapiens, DSigDB

Evidence: PubChem bioassay activity

Targets (4):
- ABCB1 (ATP binding cassette subfamily B member 1)
- GNAI1 (G protein subunit alpha i1)
- AR (androgen receptor): Potency 1.8834 uM; Potency 4.7716 uM; Ratio Potency (uM) 7.56242 uM
- RGS12 (regulator of G protein signaling 12)
